Organism: Mus musculus
Source: Mouse Genome Informatics, Mammalian Phenotype annotations of single-gene genotypes

Genes whose perturbation gives this phenotype (26):
- Nhs (NHS actin remodeling regulator): Nhs<em1(IMPC)Tcp>/Nhs<em1(IMPC)Tcp>
- Mgrn1 (mahogunin, ring finger 1): Mgrn1<em1(IMPC)Tcp>/Mgrn1<+>
- Scn5a (sodium channel, voltage-gated, type V, alpha): Scn5a<tm2.1(SCN5A)Rdn>/Scn5a<tm2.1(SCN5A)Rdn> PMID:21566215
- Thoc6 (THO complex 6): Thoc6<em5(IMPC)Tcp>/Thoc6<+>
- Atp1b1 (ATPase, Na+/K+ transporting, beta 1 polypeptide): Atp1b1<em1(IMPC)Mbp>/Atp1b1<+>
- AB124611 (cDNA sequence AB124611): AB124611<tm1.1(KOMP)Vlcg>/AB124611<tm1.1(KOMP)Vlcg>
- Fastkd5 (FAST kinase domains 5): Fastkd5<em1(IMPC)J>/Fastkd5<em1(IMPC)J>
- Ssu2 (ssu-2 homolog): Ssu2<em1(IMPC)Ccpcz>/Ssu2<em1(IMPC)Ccpcz>
- Ecrg4 (ECRG4 augurin precursor): Ecrg4<tm1b(EUCOMM)Hmgu>/Ecrg4<tm1b(EUCOMM)Hmgu>
- Plscr1 (phospholipid scramblase 1): Plscr1<tm1b(EUCOMM)Hmgu>/Plscr1<tm1b(EUCOMM)Hmgu>
- Prdm12 (PR domain containing 12): Prdm12<tm2b(EUCOMM)Hmgu>/Prdm12<+>
- Ttc29 (tetratricopeptide repeat domain 29): Ttc29<em1(IMPC)J>/Ttc29<em1(IMPC)J>
- Xirp1 (xin actin-binding repeat containing 1): Xirp1<tm1Dofr>/Xirp1<tm1Dofr> PMID:19843512
- Enkd1 (enkurin domain containing 1): Enkd1<em1Jzho>/Enkd1<em1Jzho> PMID:35301795
- Rbl1 (RB transcriptional corepressor like 1): Rbl1<tm1b(EUCOMM)Hmgu>/Rbl1<+>
- Tagln2 (transgelin 2): Tagln2<em1(IMPC)Tcp>/Tagln2<em1(IMPC)Tcp>
- Ggnbp2 (gametogenetin binding protein 2): Ggnbp2<tm1b(KOMP)Wtsi>/Ggnbp2<+>
- Cyp27a1 (cytochrome P450, family 27, subfamily a, polypeptide 1): Cyp27a1<tm1.1(KOMP)Vlcg>/Cyp27a1<tm1.1(KOMP)Vlcg>
- Pipox (pipecolic acid oxidase): Pipox<tm1b(EUCOMM)Wtsi>/Pipox<tm1b(EUCOMM)Wtsi>
- Sccpdh (saccharopine dehydrogenase (putative)): Sccpdh<em1(IMPC)J>/Sccpdh<em1(IMPC)J>
- Ptp4a2 (protein tyrosine phosphatase 4a2): Ptp4a2<em1(IMPC)Tcp>/Ptp4a2<em1(IMPC)Tcp>
- Snx12 (sorting nexin 12): Snx12<em1(IMPC)J>/Snx12<em1(IMPC)J>
- Zc3h7b (zinc finger CCCH type containing 7B): Zc3h7b<em1(IMPC)J>/Zc3h7b<em1(IMPC)J>
- Elovl5 (ELOVL fatty acid elongase 5): Elovl5<em1(IMPC)Tcp>/Elovl5<em1(IMPC)Tcp>
- Clcnkb (chloride channel, voltage-sensitive Kb): Clcnkb<em1(IMPC)Mbp>/Clcnkb<em1(IMPC)Mbp>
- Acad11 (acyl-Coenzyme A dehydrogenase family, member 11): Acad11<em1(IMPC)J>/Acad11<em1(IMPC)J>

Phenotype: shortened QRS complex duration
decrease in the length of time of the largest-amplitude portion of the ECG, caused by currents generated when the ventricles depolarize prior to their contraction; prolongation of the QRS complex duration reflects slowed conduction in the heart
Identifier: MP:0010393
Synonyms: narrow QRS complex; shortened QRS duration; shortened QRS interval
Parent terms: is a abnormal QRS complex
